SB-428218-A
Homo sapiens, Probes & Drugs

Targets (6):
- BRAF (B-Raf proto-oncogene, serine/threonine kinase): biochemical pActivity 6.48
- MAPK11 (mitogen-activated protein kinase 11): biochemical pActivity 5.85
- MAPK12 (mitogen-activated protein kinase 12): biochemical pActivity 5.85
- MAPK13 (mitogen-activated protein kinase 13): biochemical pActivity 5.85
- MAPK14 (mitogen-activated protein kinase 14): biochemical pActivity 5.85
- RAF1 (Raf-1 proto-oncogene, serine/threonine kinase): biochemical pActivity 6.41
